kinesin complex
Candida albicans SC5314, Gene Ontology annotations

Any complex that includes a dimer of molecules from the kinesin superfamily, a group of related proteins that contain an extended region of predicted alpha-helical coiled coil in the main chain that likely produces dimerization. The native complexes of several kinesin family members have also been shown to contain additional peptides, often designated light chains as all of the noncatalytic subunits that are currently known are smaller than the chain that contains the motor unit. Kinesin complexes generally possess a force-generating enzymatic activity, or motor, which converts the free energy of the gamma phosphate bond of ATP into mechanical work.

Identifier: GO:0005871
Parent terms: is a microtubule associated complex
Child terms with annotated genes: minus-end kinesin complex (1)
Aspect: cellular component
Evidence codes: IBA biological aspect of ancestor

Genes annotated directly: part of, IBA (6):
CAALFM_C102100WA CAALFM_CR01070WA KAR3 KIP2 KIP3 KIP4
